Vertebral Wedging
Homo sapiens, Harmonizome dataset DisGeNET Gene-Disease Associations

An abnormal shape of the vertebral bodies whereby the vertebral bodies are thick on one side and taper to a thin edge at the other. (Human Phenotype Ontology, HP_0008422)

Link: https://www.disgenet.org/browser/0/1/0/C1695776
Set type: disease
Association: gene-disease associations curated from genetic association studies
Measurement: genetic association by data aggregation from genome-wide association and other genetic association studies

Genes (8):
FKBP10, IFITM5, IFT43, MBTPS2, NPR2, PTCH1, PTCH2, SUFU
